ZNF679 (zinc finger protein 679)
Homo sapiens, ChEA3 tissue library, circulatory

Content: genes co-expressed with the factor in samples of this tissue

Co-expressed genes (300):
RP11-561N12.2, HIGD1AP3, RP11-446P9.1, RPL21P24, C1DP4, RP11-420K14.1, RP11-829H16.1, TMPRSS11A, EFCAB14P1, ZAR1L, CYCSP30, NCF1B, RP3-477M7.5, SULT6B1, CCL8, PTP4A1P5, RP11-618I10.3, RP11-790I12.6, RP11-589N15.1, GARIN4, MTCO2P33, LAIR2, RP11-164O23.5, RP11-622A1.1, H2BC2P,
RPSAP73, RP11-704M14.2, TRAJ4, SMIM11P1, TRAV5, RP11-63A23.2, TMPRSS11CP, TMPOP1, RP11-158I9.1, FCGR1CP, CTD-2200P10.3, GOLGA8F, CTD-2647E9.1, RPL17P11, RP11-791G16.5, GFI1, RPL37P10, MRPL40P1, SETP7, OR4F13P, AL132640.1, NDUFB9P1, SUGT1P2, CYCSP1, CYCSP44,
KLF3P1, HIGD1AP14, HMGN2P9, OR10AA1P, RP11-190C22.1, FRMD8P1, GPR55, CTD-2309H9.4, GS1-115M3.4, CTD-2057J6.2, EIF4E2P2, AC004920.2, RP11-102M11.1, RP11-178C3.1, RPL31P9, TPSD1, CTD-2006C1.13, DPPA5P1, RPS29P12, AGGF1P6, RP11-834C11.12, MYBPC2, SSX5, CTD-3066C23.1, RP11-141C7.5,
RP11-14K2.1, EMX1, TMEM114, RPL39P28, FOXE1, GPR19, GPATCH11P1, NDUFS5P3, FOXH1, AC006042.8, CYCSP43, AC074338.4, RP11-331H13.1, RP13-198D9.4, FADS2B, HMGB3P18, AC009362.2, CNBD2, RP6-22P16.1, BARX1, NRN1L, MRPS18CP4, RP11-457M11.6, KLF2P1, C1GALT1P1,
RPS19P1, BAAT, C19orf38, CTD-2353N24.1, RPL13AP, RPS19P3, RPL37P1, XTBD1P2, CPA3, RPL37P2, TRBJ2-1, RPL21P122, RP11-366M4.17, RP11-156G14.6, CTC-470C15.1, CLPS, CRLF2, GPR42, AC007325.1, GOLGA8G, RPL31P12, HMGN2P34, SKAP1, SMIM35, FCF1P7,
ZNF735, RP11-1217F2.1, RP11-68I18.2, OR2T11, TRAJ32, RP11-402P6.6, NEURL1, RP5-1118D24.2, RPL30P11, RPL31P7, RP11-480N24.4, AC092651.1, RP11-820K3.3, ITIH4, RPL39P33, LYSMD2, SDR42E2, RPS15AP18, RPS15AP1, RP13-444K19.1, CST5, C1DP3, AGGF1P9, HCG4P11, CTD-2509G16.1,
CTC-398G3.1, AC025750.5, GZMA, SH3GL3, RPS26P43, RP4-799P18.5, FFAR1, ILDR1, MTCO3P8, HIGD1AP12, RNF43, FAM238A, LGALS7B, EIF3KP3, SNRPEP5, NDUFB4P12, RP11-268I9.4, CYCSP28, RP1-273G13.2, ASGR2, EIF1P1, RP5-1174J21.1, SLC18A2, DIRC3, ZNF569,
CEACAM4, H3P36, TCHH, HMGN2P24, IFITM8P, AOC1, HMGB1P19, RP11-214O14.1, RP11-410C4.1, CTD-2299I21.1, CYB5AP4, TTLL10, AL049794.1, CICP12, RP4-814D15.2, RP11-174N3.4, ARL6IP1P2, RP5-828K20.1, RP11-1094M14.7, RP11-366M4.15, RPS15AP17, POLR3GP1, RP11-142L4.2, UBE2V1P3, RPL18AP15,
ZNF17, RPL23AP38, C1DP2, AF241726.2, FAM178B, RP5-882O7.1, RP11-76H14.2, TERB1, RP11-78H18.2, FAM133CP, BNIP3P1, AC068044.1, TRAJ50, SRRM1P3, AC007389.2, RPL35P6, PNRC2P1, TEKT3, WNT10B, RP11-388B24.4, AURKAP1, SLC39A5, RPS20P1, RPL23AP16, RP5-875O13.6,
LAMTOR3P2, ELOCP33, AC108059.2, TMSB4XP2, ATP5MKP1, SYTL3, MED28P4, RPL31P28, RPS17P14, RP11-699A7.1, CYP21A2, MS4A2, FAT2, EIF4A1P12, RP11-973N13.5, RP5-1099D15.1, RPS27P20, FTH1P22, AC007679.4, AC139085.2, ATP5PDP2, RPL31P35, RP11-3K24.2, RP11-15P13.1, AL355480.4,
CIRSR, TRGV4, RP11-158D2.1, RP11-10F11.4, BIK, EIF1P6, PCDHB15, AC093142.2, FUT3, CTD-3105H18.5, IL2, PVRIG, ZMYND15, PAEP, CALM1P2, A1CF, NDUFB9P2, AC007906.1, CH17-385C13.2, SLC25A44, CHMP4BP1, CLNK, RPL34P18, WNT10A, PCDHB10,
RP11-302F12.4, CYCSP20, ELOCP29, RPL12P18, RP11-443I9.1, BP-2168N6.3, RP11-402J6.3, VSIG1, AC098831.4, RASAL1, FBXW10, RPL23AP19, TEX14, HMGN2P10, KRT8P30, MIOX, FCGR1A, KRT8P32, RP11-96L14.7, HMGN2P30, AC133965.1, CD8B, MIA, RPS15AP9, KRT42P
